# Semaphorin receptor complex

Organism: Homo sapiens
Source: Enrichr library Jensen COMPARTMENTS
Set type: proteins located in a subcellular compartment
Resource: http://compartments.jensenlab.org/

Genes (10):
- PLXNA4 (plexin A4)
- PLXNA3 (plexin A3)
- PLXNB2 (plexin B2)
- NRP1 (neuropilin 1)
- PLXNC1 (plexin C1)
- PLXNB3 (plexin B3)
- PLXNA2 (plexin A2)
- PLXNA1 (plexin A1)
- NRP2 (neuropilin 2)
- PLXND1 (plexin D1)
